RNA ligase (GTP) activity
Dictyostelium discoideum, Gene Ontology annotations

Catalysis of the joining of an RNA with 3'-phosphate or 2',3'-cyclic-phosphate ends to an RNA with 5'-hydroxy ends according to either (i) a 3'-end 3'-phospho-ribonucleotide-RNA + a 5'-end dephospho-ribonucleoside-RNA + GTP = a ribonucleotidyl-ribonucleotide-RNA + diphosphate + GMP; or (ii) a 3'-end 2',3'-cyclophospho-ribonucleotide-RNA + a 5'-end dephospho-ribonucleoside-RNA + GTP + H2O = a ribonucleotidyl-ribonucleotide-RNA + diphosphate + GMP + H+.

Identifier: GO:0170057
Synonyms: 3'-phosphate/5'-hydroxy nucleic acid ligase activity
Parent terms: is a RNA ligase activity
Aspect: molecular function
Evidence codes: IBA biological aspect of ancestor; IEA electronic annotation

Genes annotated directly (1):
- DDB_G0278481 (UPF0027 family protein): enables, IEA; IBA
